Cdk8 (Cyclin-dependent kinase 8)
Drosophila melanogaster, ChIP-Atlas target genes

Method: ChIP-seq peaks within 1 kb of the transcription start site, averaged over public experiments; at most 1,000 genes are listed

Genes ranked by mean peak score (1000):
ORY, Tlk, Rala, Pp1-Y1, emc, robo2, Hsp70Bb, D19B, CG43293, Hsp70Ba, Pino, Hsp83, CG14965, tun, CG8249, Dif, Reg-2, Ppa, Hsp70Ab, Hsp70Aa, kek1, CG11961, Gale, sgll, CG2993,
Psc, pnt, Cyp6a9, Cyp6a20, shot, mab-21, Su(z)2, CG32816, nemy, Eip75B, IP3K1, p, CG8036, IP3K2, CG43711, CG17646, Mpcp2, CG43246, Tsp, snRNP-U1-C, gukh, Ptx1, kay, CG13896, Sf3a1,
Irc, Myo31DF, CG6094, rho, Glyp, CG4259, CG12236, Sap-r, Act5C, CG1146, CG6006, Lrch, CLIP-190, Abl, bnl, edl, kek4, aqz, raw, alphaTub84B, Tailor, sra, Bin1, RhoL, InR,
capt, Tango14, ImpL2, CG46460, ush, CG8468, betaTub56D, CG7744, Prx2, mtSSB, Thor, Paics, CG42524, cnc, Gdap2, CG6126, CG31287, tara, wake, Cyp4e2, Gdh, Wdr62, Galphai, Arc1, ptc,
ast, S, pxb, kuz, CG11050, B4, Mrp4, CG31038, unc-5, for, Svil, tai, D19A, CG7386, CG7991, opa, Dscam1, Tsp42Ef, skd, Df31, by, smash, cbt, lbk, CG10731,
rpr, LRP1, CG14757, kst, Drsl6, Drsl1, SCaMC, mld, Vha16-1, Chd64, Mocs1, CG6310, stx, ras, ftz-f1, Esyt2, Cftr, Fatp3, Baldspot, fru, CG30089, Fuca, CG11714, blow, galectin,
boca, Vps13, Rpe, msi, alpha-Est10, CG3164, sli, CG5835, CG42788, Sox14, PPP1R15, FER, betaTub60D, pyx, CG33229, CG6154, Ald1, ps, Pepck1, CG45087, Ctns, yem, Ctl2, cindr, Piezo,
Acbp1, lola, drongo, Cortactin, AnxB9, Toll-7, Idgf6, jagn, cic, IntS6, Rtel1, Diap1, PAN3, CG32486, puc, Dlg5, CG4970, srp, nclb, CG30016, CG30015, bbg, spin, Itpr, TM4SF,
vir-1, lbe, LanA, sgl, wnd, CG8306, stg, Socs36E, Snx27, CG45544, CG17681, kibra, rgn, sea, fabp, rut, GstD4, GstD3, GstD2, grn, EcR, bun, Elp6, Dic1, pico,
Nup205, Tpst, CG46311, CG13893, Hil, CG9945, CG17746, Rgk1, Vps33B, Tpi, Fur1, Ets21C, Vha68-2, CG6785, CG6770, pkaap, crp, RhoGAP18B, dl, Mettl3, KrT95D, Gadd45, CG32982, MED25, Hs6st,
Ntan1, cib, Mmp1, nkd, His2B:CG33868, His2A:CG33865, His2A:CG33862, His2A:CG33850, His2A:CG33847, His2A:CG33844, His2A:CG33841, His2A:CG33838, His2A:CG33835, His2A:CG33832, Mob2, AcCoAS, CG7920, Ubi-p63E, siz, Unc-115a, His2B:CG33904, His2B:CG33898, His2B:CG33896, His2B:CG33894, His2B:CG33892,
His2B:CG33890, His2A:CG33808, CG10581, Nuak, Eip78C, Fkbp14, CG31145, Tsp42Ee, Tsp42Ed, Ten-m, Ugt302C1, Pglym78, CG11882, Prosap, His4:CG33909, His4:CG33905, His4:CG33903, His4:CG33901, His4:CG33889, His4:CG33887, His4:CG33885, His4:CG33883, His4:CG31611, Pcd, CG34296,
mtgo, Wnt5, pyd, CG10962, whd, mRpL55, cdi, ATPsynD, sut1, slv, lilli, NTPase, aus, CG1092, MP1, MESR3, E(spl)m3-HLH, htk, Oatp74D, aop, Nedd4, THADA, Hers, CG12054, ATPsynC,
ena, CG6293, lama, cu, Usp47, DnaJ-1, CG46456, mfas, Dad, CG7408, kraken, P5cr-2, CG5823, CG4291, GstE12, CG3548, ATPsynF, Sar1, GILT1, cora, Lk6, Inos, cpo, Maf1, Indy,
Taldo, CG5853, CG3735, Jheh2, Npc2a, Got2, CG15531, CG9932, SPoCk, EMC7, CG8399, CG11788, CG10444, dlp, RecQ5, chn, ttk, Pvr, CG9743, Vsx2, Tig, Fic, Abd-B, CG3625, vimar,
CG30156, CG17002, Rsbp15, CG4860, Uba1, Sam-S, E(spl)mbeta-HLH, Lac, GstS1, pyr, Hsp70Bc, CG12290, Sik3, CG42855, nero, CG5455, CG1910, Best1, Lnk, GEFmeso, CG42697, Vha55, Snx3, drn, Samuel,
Shmt, CG3726, dco, IntS14, CG5080, CG10492, alpha-Man-IIb, cv-d, wgn, Adgf-A2, Adgf-A, cno, Sesn, CG46429, TfIIA-S, RpL30, Pli, His3:CG33866, His3:CG33863, His3:CG33860, His3:CG33857, His3:CG33854, His3:CG33851, His3:CG33848, His3:CG33845,
His3:CG33842, His3:CG33839, His3:CG33836, His3:CG33833, His3:CG33815, His3:CG33812, His3:CG33809, His3:CG33806, His3:CG33803, His3:CG31613, Xrp1, Vti1b, Vha100-2, jing, RpL3, CG6693, klar, BORCS6, CG15482, Rab26, Pc, ctp, ap, fz2, Wdr92,
Prestin, CG3358, CG13430, BORCS7, eEF1alpha1, Mekk1, Echs1, CG12730, wun, tna, Tfb5, Rtnl1, CG31917, Gs1, CG31637, Sirup, CG7227, cg, trbd, dmt, Rel, sty, Dyrk2, UQCR-Q, Strip,
Gtpx, Diedel, CG2310, lectin-22C, Su(dx), smp-30, slim, jvl, Zasp52, Ttd14, scyl, mam, TER94, Meltrin, Hsp70Bbb, nrv1, hppy, Reg-5, dod, ex, Tina-1, fat-spondin, Sema5c, Ae2, Atox1,
RpS11, CG6333, ced-6, mbc, Nup98-96, sqz, pum, Akr1B, MtnA, Exn, CG8500, CG4238, yin, sick, chk, CG45092, CG2930, tral, sti, Pde8, Pms2, Np, MFS14, kmr, Sp7,
Cyp6a17, alph, PhKgamma, CG31041, Lasp, Dab, CG43954, yrt, Hex-A, CG4267, Ythdc1, Pde11, CG34305, CG14642, CG12010, CG31279, CG11883, PGRP-LF, Ncc69, fray, CG7694, mew, crol, CG15742, Atet,
RFeSP, bin3, scf, bab2, dap, His3:CG33830, His3:CG33827, His3:CG33824, His3:CG33821, His3:CG33818, Fkbp59, Pect, DPCoAC, CG5180, CG16972, LpR2, CG33170, CG33169, CG8026, CG45085, CG15097, CG15082, Spt-I, GLaz, spg,
His2B:CG33910, His2B:CG33908, His2B:CG33906, His2B:CG33902, His2B:CG33900, His2B:CG33888, His2B:CG33886, His2B:CG33884, His2B:CG33882, His2B:CG33880, His2B:CG33878, His2B:CG33876, His2B:CG33874, His2B:CG33872, His2B:CG33870, Apc, ZnT63C, Pdk1, Gdi, CG14968, Jupiter, CG14710, SNF4Agamma, Gel, Syp,
Snp, Men-b, KP78b, KP78a, CG6051, CG17292, CG13501, CG13334, Mondo, CG33465, GstE3, zfh1, Ste:CG33247, Ste:CG33243, Ste:CG33239, Ste:CG33238, Ste:CG33237, CSN6, ec, CG17544, CG13917, Men, LanB2, CG30195, CG2852,
SpdS, Calr, CG4629, pirk, Trx2, Pka-R2, CG12128, Ac76E, fng, shn, chrb, aralar1, Spn88Ea, GLS, CHKov1, CG14253, CG46385, Vsx1, CG42663, BTBD9, Atg8a, CG31075, L, RpL7, Ripalpha,
CG10512, spir, rdog, Ugt316A1, Sfxn2, Sfp26Ad, Gpdh1, Ip6k, cuff, CG13868, CG13185, Hipk, Cypl, AGBE, rib, Moe, imd, Dp1, CG3376, Stat92E, Rcd2, Gnf1, pdm3, mfrn, Tl,
Gp93, Orp8, CG18011, oaf, cv-c, Slh, mub, Sulf1, pes, numb, dve, glec, RpS28a, Ogdh, Mgat2, Cpr73D, Axn, trio, scb, jim, Rdh1, Tsp96F, SppL, CG4766, CG8547,
CG13707, mor, mbl, Ppn, Hel89B, eIF3a, ClpX, CG17698, CG1074, Orct, fwd, rno, mri, Tctp, SdhC, RhoGAP93B, Lrr47, Kdm2, Fatp1, plum, Frl, CG13484, bchs, Idgf3, CG6621,
CG11686, Ace, Cul5, Bicra, p23, subdued, CG31705, CG13970, gro, caps, Pits, Pep, Lamp1, Cam, CG10165, gem, EDTP, CG46319, CG3808, CG14450, CG11367, gpp, Dmtn, Atpalpha, cher,
Tet, RpL23A, jar, Ste12DOR, CG7692, trx, CG1354, noc, Nsf2, mura, RnpS1, Gli, ken, fl(2)d, Leash, Cdep, CG14696, CG13339, Hr39, CG31626, Mat1, CG1607, l(1)G0320, cnn, RpS28b,
CG6891, Rpn13, CtsL1, mRpS6, Cip4, CG5399, CG6231, CG13117, apt, alc, CG8788, CG44286, Ufd1, NaPi-III, Fmo-2, Fer2LCH, Fer1HCH, CG7900, mgl, CG3036, CG11964, Tsp42Ea, RpL26, CG8927, CG3902,
CG30159, lace, pnut, nAChRbeta3, betaCOP, Spp, NK7.1, CG31223, CDase, Adss, Octbeta2R, Npc2b, CG5707, ubl, koi, cwo, Msp300, CG6966, CG42240, CG4174, CG13380, p130CAS, RpL23, CG30184, CG13531,
ro, bru2, T48, Nelf-A, Drat, CG3337, CG9436, slmb, pnr, Mkp3, Mec2, CG5793, nuf, arr, Rm62, Gp210, CG7791, CG4612, Brca2, retn, mtd, eEF2, corto, Kah, Unc-76,
PAN2, CG16903, AIMP1, Fit1, CG14995, puml, TTLL12, Rpn10, Fhos, l(3)psg2, PCB, foxo, dnr1, Cipc, eff, shep, ph-p, dup, SRPK, CG3386, Ptp99A, PNUTS, Cad87A, CG8155, CG31211,
Arf6, vg, Vrp1, Spn27A, CG34310, Pgant1, Pcif1, nej, ACOX1, CG43693, heca, CG7518, CG44194, CG17327, Eb1, CG2017, CG11791, Zip99C, CG16964, timeout, fal, CG34308, NAT1, alpha-Catr, CG16787,
l(2)gl, blot, Idh, Dpit47, Adf1, Spec2, RpL13A, Dph4, mRpS16, Ltn1, CG9300, zf30C, p38b, nanos, CG9008, CG11779, neur, PolrMT, Pgant5, MRP, CG5828, CG14339, Oatp30B, Hnf4, mRpL1,
chinmo, RpL11, Cnx99A, CG9626, CG4080, nod, Tep4, RpL41, NaCP60E, Fkbp12, AANATL4, Mbs, CG5292, CG33453, Tapdelta, Plc21C, Pdi, Mmp2, axo, CG31710, RpS17, MTF-1, CG3961, Glut4EF, luna,
hiw, egr, ND-B18, CG2765, Ugt35A1, Trm1, CG5446, shv, crq, Rbfox1, Myd88, dock, a, Traf4, CG3862, Rlip, MsrA, His4:CG33875, His4:CG33873, His4:CG33871, His4:CG33869, His1:CG33861, His1:CG33858, His1:CG33855, Eip63E,
Dhc64C, CAP, tzn, hts, ERp60, CalpA, CG3698, tefu, fsd, Sap47, Pex13, Hsc70-4, Act42A, CD98hc, Rrp46, Irp-1B, CG42394, IM18, Eglp1, CG43209, CG10332, brk, Sfxn1-3, Eaf, vari
